Organism: Sus scrofa
Source: Gene Ontology annotations
Aspect: cellular component
Evidence codes: IBA biological aspect of ancestor; IEA electronic annotation; ISS sequence or structural similarity

Genes annotated directly (7):
- PSMB8 (proteasome 20S subunit beta 8): part of, ISS
- PSMB7 (proteasome 20S subunit beta 7): part of, ISS; IBA
- PSMB3 (proteasome 20S subunit beta 3): part of, IEA; IBA
- PSMB11 (proteasome subunit beta 11): part of, IBA
- PSMB2 (proteasome 20S subunit beta 2): part of, IBA
- A0A286ZS34: part of, IBA
- PSMB4 (proteasome 20S subunit beta 4): part of, IEA; ISS

GO term: proteasome core complex, beta-subunit complex
The proteasome core subcomplex that constitutes the two inner rings of the proteasome core complex. An example of this component is found in Mus musculus.
Identifier: GO:0019774
Parent terms: is a protein-containing complex; part of intracellular anatomical structure; part of proteasome core complex
